# GO0070309 lens fiber cell morphogenesis

Organism: Mus musculus
Source: miEAA, miRWalk GO mature

microRNAs (2):
mmu-miR-181a-5p mmu-miR-124-3p
